microRNA set: GPLD1
Species: Homo sapiens
Database: miEAA, NPInter mature

microRNAs (16):
- hsa-miR-1224-3p
- hsa-miR-490-3p
- hsa-miR-299-3p
- hsa-miR-126-3p
- hsa-miR-193b-3p
- hsa-miR-1260b
- hsa-miR-505-3p
- hsa-miR-532-3p
- hsa-miR-378a-3p
- hsa-miR-592
- hsa-miR-624-3p
- hsa-miR-1260a
- hsa-miR-489-3p
- hsa-miR-892c-3p
- hsa-miR-323b-3p
- hsa-miR-885-3p
